# hiv infections; lipodystrophy

Organism: Homo sapiens
Source: Harmonizome dataset GAD Gene-Disease Associations
Set type: disease
Association: gene-disease associations curated from genetic association studies
Measurement: genetic association by data aggregation from genome-wide association and other genetic association studies

disease cluster belonging to disease group infection (Genetic Association Database)

Genes (7):
- IL1B (interleukin 1 beta)
- POLG (DNA polymerase gamma, catalytic subunit)
- IL6 (interleukin 6)
- TLR4 (toll like receptor 4)
- NOS3 (nitric oxide synthase 3)
- TNF (tumor necrosis factor)
- PPARG (peroxisome proliferator activated receptor gamma)
